Organism: Homo sapiens
Source: ChEA3, literature ChIP-seq library
Content: genes bound by the factor in one published ChIP-seq study

Putative targets (225):
ABCA9, ABCC3, ABTB3, ACSL1, ADCY8, ADGRB3, ADGRG7, ADK, ADNP, AGAP10P, AGBL1, AGT, ANK3, ANKRD20A8P, ANKRD30A, ANO10, ANXA7, ARID5B, AUTS2, B3GAT2, BABAM2, BICC1, CACNA2D3, CADPS2, CCBE1,
CCDC85A, CCNY, CDH12, CDH13, CDKAL1, CEP162, CEP170, CFTR, CLASP2, CLSTN2, CNBD1, CNIH1, CNTN1, CNTN4, CNTNAP3, COL14A1, COLQ, CPQ, CRISPLD1, CSMD3, CSPP1, CTNNA3, DAB1, DARS2, DDHD1,
DGKB, DHRSX, DNM3, DPP10, DPY19L2P2, DSE, EEF1A1, ELMO1, EPHA6, ERC2, EXD3, FAM149B1, FAT3, FBLN5, FBXO11, FER1L6, FGF12, FGF7, FGF7P2, FHIT, FREM2, FUT8, G2E3, GALNT18, GHR,
GMDS, GPHN, GRB14, GRIA1, GRIK3, GSDMC, GTF2IRD1, GUSBP2, HAO2, HHAT, HIF1A, HLF, HOATZ, HS6ST3, ICAM3, IGSF9B, IL1RAP, IMMT, JAKMIP2, JMJD1C, KAT6B, KCNB2, KCND2, KCNH1, KCNK9,
KCNMA1, KCNN3, KCTD16, KMT2C, LAMA2, LCP2, LDB2, LGR5, LIN9, LRRC9, LYPLAL1, MACROD2, MAGI2, MAL2, MAP4K5, MCU, MDGA2, MMP16, MUC16, MYLK, MYRIP, NCOA2, NEB, NELL1, NELL2,
NFE2L2, NKAIN3, NLGN1, NNT, NOTCH2, NPAS3, NPSR1, NR5A2, NRG1, NRP1, NSMCE2, NTNG1, NUBPL, NXPE1, NXPH1, OLFM2, OPCML, OR13K1P, OR5H1, OR8K3, OTUD7B, P4HA1, PARD3, PARD3B, PCDH15,
PCDH7, PCNX1, PCSK2, PDE11A, PHACTR1, PHF20L1, PI15, PLXNA4, PPP2R2B, PPP3CB, PRAMEF13, PRDM14, PRKAR2B, PRKG1, PTK2, PTN, PTPN14, PTPRD, PTPRG, PTPRR, PVT1, RBFOX1, RGPD1, RIDA, RIMS2,
RNF150, ROBO1, RPA3, RPS6KC1, RTN1, RYR3, SAMD8, SBF2, SCFD2, SCN1A, SFMBT2, SGMS1, SIK2, SLAMF1, SLC10A7, SLC16A7, SLC22A15, SLC26A7, SLC35F4, SLC38A6, SLIT3, SNAP25, SNRPN, SOCS4, SPATA16,
SRGAP2C, SRGAP3, SRPK2, SSPN, SYT14, SYT2, TAFA1, TAFA4, TBC1D5, TGFA, TIMD4, TNFRSF21, TPK1, UBR4, UGT3A1, ULK4, USH2A, VCL, VPS8, WASHC2C, WDR49, WDSUB1, XYLT1, ZNF350, ZNG1B

Experiment (factor, PMID, method, cell type, species): GBX2 23144817 CHIPSEQ PC3 HUMAN
